Organism: Homo sapiens
Source: DSigDB
Evidence: approved drug, ChEMBL activity

Targets (2):
- NFE2L2 (NFE2 like bZIP transcription factor 2): Potency 18.4 nM
- HIF1A (hypoxia inducible factor 1 subunit alpha): Potency 5.0 nM

Compound: desoximetasone
